# Macrophage, Rectum, Rectal cancer

Organism: Homo sapiens
Source: CellMarker 2.0
Tissue: Rectum
Condition: Rectal cancer

Marker genes (1):
- CD163 (CD163 molecule): experiment (PMID 35120600)

Cell Ontology: CL:0000235
Papers: Inflammatory fibroblasts mediate resistance to neoadjuvant therapy in rectal cancer. Cancer cell 2022 (PMID 35120600)
